# Siponimod

Organism: Homo sapiens
Source: Probes & Drugs

Targets (4):
- S1PR1 (sphingosine-1-phosphate receptor 1): agonist, modulator; biochemical pActivity 9.4; cellular pActivity 9.4; drug target
- S1PR3 (sphingosine-1-phosphate receptor 3): agonist; biochemical pActivity 5.3; cellular pActivity 5.3
- S1PR5 (sphingosine-1-phosphate receptor 5): agonist, modulator; biochemical pActivity 9.01; cellular pActivity 9.01
- S1PR4 (sphingosine-1-phosphate receptor 4): agonist; biochemical pActivity 6.12; cellular pActivity 6.12
